Mylk2
Mus musculus, miEAA, miRTarBase mature

microRNAs (4):
mmu-miR-1894-5p, mmu-miR-3090-3p, mmu-miR-3473c, mmu-miR-509-5p
